Organism: Mus musculus
Source: Gene Ontology annotations
Aspect: cellular component
Evidence codes: NAS non-traceable author statement

Genes annotated directly (10):
- Exosc1 (exosome component 1): part of, NAS PMID:20531386
- Exosc10 (exosome component 10): part of, NAS PMID:20531386
- Exosc2 (exosome component 2): part of, NAS PMID:20531386
- Exosc3 (exosome component 3): part of, NAS PMID:20531386
- Exosc4 (exosome component 4): part of, NAS PMID:20531386
- Exosc5 (exosome component 5): part of, NAS PMID:20531386
- Exosc6 (exosome component 6): part of, NAS PMID:20531386
- Exosc7 (exosome component 7): part of, NAS PMID:20531386
- Exosc8 (exosome component 8): part of, NAS PMID:20531386
- Exosc9 (exosome component 9): part of, NAS PMID:20531386

GO term: nucleolar exosome (RNase complex)
A ribonuclease complex that has 3-prime to 5-prime distributive hydrolytic exoribonuclease activity and in some taxa (e.g. yeast) endoribonuclease activity, producing 5-prime-phosphomonoesters. Participates in a multitude of cellular RNA processing and degradation events preventing nuclear export and/or translation of aberrant RNAs. Restricted to processing linear and circular single-stranded RNAs (ssRNA) only. RNAs with complex secondary structures may have to be unwound or pre-processed by co-factors prior to entering the complex, esp if the 3-prime end is structured.
Identifier: GO:0101019
Parent terms: is a nuclear exosome (RNase complex); part of nucleolus
